# Tbx15

Organism: Mus musculus
Source: miEAA, miRTarBase mature

microRNAs (4):
- mmu-miR-466d-5p
- mmu-miR-466i-5p
- mmu-miR-466k
- mmu-miR-466l-5p
